Compounds and their targets, DGIdb
Organism: Homo sapiens

TASIDOTIN: TUBB1 (TdgClinicalTrial)
COMBRETASTATIN A1 DI-PHOSPHATE: TUBB1 (TdgClinicalTrial)
ARC100: TUBB1 (TdgClinicalTrial)
TESETAXEL: TUBB1 (TdgClinicalTrial); BCL2 (TdgClinicalTrial)
DOTAP:CHOL-FUS1: TUSC2 (TALC)
Fus-1 tumor suppressor gene therapy - nanoparticle formulation: TUSC2 (TTD)
CNVN-202: TUSC2 (TTD)
GAMBOGENIC ACID: TXN (DTC); TXN2 (DTC)
PX-12: TXN (inhibitor; ChEMBL, TTD, TdgClinicalTrial)
BIOTINYLATED GAMBOGIC ACID: TXN2 (DTC); TXN (DTC)
PMID27977313-Compound-44: TXNRD1 (TTD)
PMID27977313-Compound-46: TXNRD1 (TTD)
PMID27977313-Compound-8: TXNRD1 (TTD)
Terpyridineplatinum(II) complexe 5: TXNRD1 (TTD)
Triazole gold complexe 3: TXNRD1 (TTD)
4-aryl quinol derivative 2: TXNRD1 (TTD)
4-aryl quinol derivative 4: TXNRD1 (TTD)
Acyl oxymethyl acrylamide ester derivative 2: TXNRD1 (TTD)
Binuclear gold(I) compound 3: TXNRD1 (TTD)
Golden phosphorous acetyletic compound 3: TXNRD1 (TTD)
Metal complex derivative 2: TXNRD1 (TTD)
Metal complex derivative 3: TXNRD1 (TTD)
Palmarumycin derivative 1: TXNRD1 (TTD)
Palmarumycin derivative 2: TXNRD1 (TTD)
PMID27977313-Compound-17: TXNRD1 (TTD)
PMID27977313-Compound-42: TXNRD1 (TTD)
PMID27977313-Compound-47: TXNRD1 (TTD)
PMID27977313-Compound-7: TXNRD1 (TTD)
PMID27977313-Compound-Figure4b: TXNRD1 (TTD)
PMID27977313-Compound-Figure6C: TXNRD1 (TTD)
Triazole gold complexe 2: TXNRD1 (TTD)
4-aryl quinol derivative 1: TXNRD1 (TTD)
4-aryl quinol derivative 7: TXNRD1 (TTD)
Bis-sulfonamide derivative 1: TXNRD1 (TTD)
Bis-sulfonamide derivative 2: TXNRD1 (TTD)
Disulfide compound 2: TXNRD1 (TTD)
Metal complex derivative 1: TXNRD1 (TTD)
Palmarumycin derivative 4: TXNRD1 (TTD)
PMID27977313-Compound-18: TXNRD1 (TTD)
PMID27977313-Compound-29: TXNRD1 (TTD)
